Organism: Arabidopsis thaliana
Source: Gene Ontology annotations
Aspect: cellular component
Evidence codes: IBA biological aspect of ancestor; IDA direct assay; IEA electronic annotation; NAS non-traceable author statement

Genes annotated directly (9):
- HIS4 (histone H4): part of, NAS PMID:9247544; IEA
- AT5G59970 (Histone superfamily protein): part of, NAS PMID:9247544; IEA
- AT1G07660 (Histone superfamily protein): part of, NAS PMID:9247544; IEA
- AT3G53730 (Histone superfamily protein): part of, NAS PMID:9247544; IEA
- AT3G46320 (Histone superfamily protein): part of, NAS PMID:9247544; IEA
- CHR1 (chromatin remodeling 1): part of, IDA PMID:12403775
- AT1G07820 (Histone superfamily protein): part of, NAS PMID:9247544; IEA
- AT5G59690 (Histone superfamily protein): part of, NAS PMID:9247544; IEA
- AT3G45930 (Histone superfamily protein): part of, NAS PMID:9247544; IEA

Genes annotated directly: part of, IEA; IBA (28):
AT1G08170, AT1G09200, AT1G13370, AT1G75600, AT3G27360, AT4G40030, AT4G40040, AT5G10390, AT5G10400, AT5G10980, AT5G12910, AT5G65360, GAMMA-H2AX, H2AXA, HTA10, HTA11, HTA12, HTA13, HTA2, HTA4, HTA6, HTA7, HTA8, HTA9, HTR11,
HTR12, MGH3, RAT5

Genes annotated directly: part of, IEA (25):
AT1G06760, AT1G17520, AT1G54230, AT1G54240, AT1G54260, AT1G72740, AT2G28720, AT2G30620, AT2G37470, AT3G09480, AT3G53650, AT5G02570, AT5G08780, HIS1-3, HMGA, HON4, HON5, HTB1, HTB11, HTB2, HTB4, HTB9, TRB1, TRB2, TRB3

GO term: nucleosome
A complex comprised of DNA wound around a multisubunit core and associated proteins, which forms the primary packing unit of DNA into higher order structures.
Identifier: GO:0000786
Parent terms: is a protein-DNA complex; part of chromatin
